# tear secretion (GO:0070075)

Organism: Mus musculus
Source: miEAA, GO Annotations indirect mature

microRNAs (9):
- mmu-let-7b-5p
- mmu-miR-17-5p
- mmu-miR-185-5p
- mmu-miR-1943-5p
- mmu-miR-20a-5p
- mmu-miR-31-5p
- mmu-miR-3473a
- mmu-miR-34b-5p
- mmu-miR-882
